Organism: Schizosaccharomyces pombe
Source: PomBase single-locus phenotype annotations

Genes whose perturbation gives this phenotype (10):
- mid1 (anillin-related medial ring protein Mid1): mid1-9A (amino_acid_mutation, Not assayed or wild type, microscopy) PMID:30853434
- cdc12 (cytokinetic formin Cdc12): cdc12delta503 (partial_amino_acid_deletion, Not assayed or wild type, microscopy) PMID:30709916
- efr3 (protein efr3): efr3delta (deletion, microscopy) PMID:28784611
- sds23 (protein sds23): sds23delta (deletion, microscopy) PMID:31553675
- blt1 (ubiquitin domain-like protein Blt1): blt1delta (deletion, microscopy) PMID:31041892
- gef2 (RhoGEF Gef2): gef2delta (deletion, microscopy) PMID:31041892
- gef1 (RhoGEF for Cdc42 (Gef1)): gef1delta (deletion, microscopy) PMID:26941334; gef1delta (deletion, microscopy) PMID:30709916
- myo2 (myosin II heavy chain myo2): myo2-S1444D (amino_acid_mutation, Not assayed or wild type, microscopy) PMID:19570908; myo2-S1444A (amino_acid_mutation, Not assayed or wild type, microscopy) PMID:19570908
- scd1 (RhoGEF Scd1): scd1delta (deletion, microscopy) PMID:26941334
- fic1 (contractile ring-membrane anchor Fic1): fic1-2D (amino_acid_mutation, Not assayed or wild type, microscopy) PMID:37158439; fic1-2A (amino_acid_mutation, Not assayed or wild type, microscopy) PMID:37158439

Phenotype: normal onset of actomyosin contractile ring assembly
A cellular process phenotype observed in the vegetative growth phase of the life cycle in which contractile ring assembly begins at the normal (i.e. indistinguishable from wild type) time relative to other cell cycle events.
Identifier: FYPO:0005905
Synonyms: normal onset of actomyosin contractile ring assembly during vegetative growth; normal onset of contractile ring assembly; normal onset of cytokinetic contractile ring assembly; normal onset of mitotic contractile ring assembly
Parent terms: is a normal actin cytoskeleton organization
